# thymus cortex epithelium

Organism: Mus musculus
Source: Alliance of Genome Resources curated wild-type expression
Aspect: anatomical structure

Genes expressed here (7):
- Aff4 (AF4/FMR2 family, member 4): (TS27, immunohistochemistry) PMID:33369874
- Enpep (glutamyl aminopeptidase): (TS28, immunohistochemistry) PMID:28336912
- Foxn1 (forkhead box N1): (TS27, immunohistochemistry) PMID:33369874
- Krt8 (keratin 8): (TS28, immunohistochemistry) PMID:19918778
- Psmb11 (proteasome (prosome, macropain) subunit, beta type, 11): (TS28, immunohistochemistry) PMID:31243087
- Shh (sonic hedgehog signaling molecule): (TS28, immunohistochemistry) PMID:10981962
- Tbata (thymus, brain and testes associated): (TS28, RNA in situ) PMID:19918778; (TS28, immunohistochemistry) PMID:19918778

Identifier: EMAPA:38014
Parent terms: is a thymus epithelium; part of thymus cortex
